NEK7 (Homo sapiens): relations recorded in MSigDB transcription factor motif sets

NEK7 has its expression controlled by HNF1A; HOXA4; LEF1; POU2F1.